Organism: Drosophila melanogaster
Source: Gene Ontology annotations
Aspect: biological process
Evidence codes: IBA biological aspect of ancestor; IMP mutant phenotype; NAS non-traceable author statement

Genes annotated directly (4):
- CAP (CAP): involved in, IMP PMID:23293294
- nompA (no mechanoreceptor potential A): involved in, IMP PMID:11239432
- nompC (no mechanoreceptor potential C): involved in, NAS PMID:12765692; NAS PMID:12814565; IMP PMID:23590241
- stum (stumble): involved in, IMP PMID:24626929; IBA

Further genes annotated to more specific terms (83):
- Root (Rootletin)
- Arr2 (Arrestin 2)
- nrv3 (nervana 3)
- CG14636 (uncharacterized protein)
- ppk19 (pickpocket 19)
- Dnaaf5 (Dynein axonemal assembly factor 5)
- CG31559 (uncharacterized protein)
- Nmdar2 (NMDA receptor 2)
- ClC-b (Chloride channel-b)
- Ank2 (Ankyrin 2)
- Cdc42 (Cell division cycle 42)
- inaD (inactivation no afterpotential D)
- hmw (hemingway)
- btv (beethoven)
- DCX-EMAP (Doublecortin-domain-containing echinoderm-microtubule-associated protein)
- Dhc1 (Dynein heavy chain 1)
- ppk (pickpocket)
- Atpalpha (Na pump alpha subunit)
- Dnaaf4 (Dynein axonemal assembly factor 4)
- Sans (Scaffold protein containing ankyrin repeats and SAM domain)
- drk (downstream of receptor kinase)
- Cad99C (Cadherin 99C)
- stops (slow termination of phototransduction)
- Tmc (Transmembrane channel-like)
- CG8086 (uncharacterized protein)
- ppk26 (pickpocket 26)
- Bmcp (bmcp)
- tous (testes of unusual size)
- Kap3 (Kinesin associated protein 3)
- Klp64D (Kinesin-like protein at 64D)
- Rac1 (Rac1)
- CG9313 (uncharacterized protein)
- Ir75a (Ionotropic receptor 75a)
- Dscam1 (Down syndrome cell adhesion molecule 1)
- iav (inactive)
- Fmr1 (Fragile X messenger ribonucleoprotein 1)
- trp (transient receptor potential)
- para (paralytic)
- Rh5 (Rhodopsin 5)
- Cam (Calmodulin)
- Dhc93AB (Dynein heavy chain at 93AB)
- rdgA (retinal degeneration A)
- brv1 (brivido-1)
- unc (uncoordinated)
- Zmynd10 (Zinc finger MYND-type containing 10)
- na (narrow abdomen)
- nompB (no mechanoreceptor potential B)
- rempA (reduced mechanoreceptor potential A)
- Dhc36C (Dynein heavy chain at 36C)
- nrv2 (nervana 2)
- bw (brown)
- ct (cut)
- mri (mrityu)
- salm (spalt major)
- tko (technical knockout)
- ktub (king tubby)
- Fitm (Fat storage inducing transmembrane protein)
- Eb1 (Eb1)
- Tmhs (Tetraspan membrane protein in hair cell stereocilia)
- ck (crinkled)
- rpk (ripped pocket)
- zip (zipper)
- gl (glass)
- sosie (sosie)
- trpl (transient receptor potential-like)
- Ubr3 (Ubr3 ubiquitin ligase)
- f (forked)
- dia (diaphanous)
- INPP5E (Inositol polyphosphate 5-phosphatase E)
- nan (nanchung)
- CG1103 (uncharacterized protein)
- tilB (touch insensitive larva B)
- Rh6 (Rhodopsin 6)
- pain (painless)
- sei (seizure)
- wtrw (water witch)
- Nmdar1 (NMDA receptor 1)
- Plp (Pericentrin-like protein)
- CG12206 (uncharacterized protein)
- ato (atonal)
- Dnai2 (dynein, axonemal, intermediate chain 2)
- Rfx (Rfx)
- salr (spalt-related)

GO term: sensory perception of mechanical stimulus
The series of events required for an organism to receive a sensory mechanical stimulus, convert it to a molecular signal, and recognize and characterize the signal. This is a neurological process.
Identifier: GO:0050954
Synonyms: mechanosensory perception; perception of mechanical stimulus
Parent terms: is a sensory perception
Child terms with annotated genes: sensory perception of sound (70); detection of mechanical stimulus involved in sensory perception (13); sensory perception of touch (14)
